Therapeutic Target Database, clinical trial target

Drugs by highest clinical status
Phase 2: AL002
Phase 1: DNL919

Function: Forms a receptor signaling complex with TYROBP which mediates signaling and cell activation following ligand binding. Acts as a receptor for amyloid-beta protein 42, a cleavage product of the amyloid-beta precursor protein APP, and mediates its uptake and degradation by microglia. Binding to amyloid-beta 42 mediates microglial activation, proliferation, migration, apoptosis and expression of pro-inflammatory cytokines, such as IL6R and CCL3, and the anti-inflammatory cytokine ARG1 (By similarity). Acts as a receptor for lipoprotein particles such as LDL, VLDL, and HDL and for apolipoproteins such as APOA1, APOA2, APOB, APOE, APOE2, APOE3, APOE4, and CLU and enhances their uptake in microglia. Binds phospholipids (preferably anionic lipids) such as phosphatidylserine, phosphatidylethanolamine, phosphatidylglycerol and sphingomyelin. Regulates microglial proliferation by acting as an upstream regulator of the Wnt/beta-catenin signaling cascade (By similarity). Required for microglial phagocytosis of apoptotic neurons. Also required for microglial activation and phagocytosis of myelin debris after neuronal injury and of neuronal synapses during synapse elimination in the developing brain (By similarity). Regulates microglial chemotaxis and process outgrowth, and also the microglial response to oxidative stress and lipopolysaccharide (By similarity). It suppresses PI3K and NF-kappa-B signaling in response to lipopolysaccharide; thus promoting phagocytosis, suppressing pro-inflammatory cytokine and nitric oxide production, inhibiting apoptosis and increasing expression of IL10 and TGFB (By similarity). During oxidative stress, it promotes anti-apoptotic NF-kappa-B signaling and ERK signaling (By similarity). Plays a role in microglial MTOR activation and metabolism (By similarity). Regulates age-related changes in microglial numbers. Triggers activation of the immune responses in macrophages and dendritic cells. Mediates cytokine-induced formation of multinucleated giant cells which are formed by the fusion of macrophages (By similarity). In dendritic cells, it mediates up-regulation of chemokine receptor CCR7 and dendritic cell maturation and survival. Involved in the positive regulation of osteoclast differentiation.
Synonyms: Triggering receptor expressed on myeloid cells 2; TREM-2
Gene: TREM2
Target: Triggering receptor expressed on monocytes 2 (TREM2)
